# complement component 9 deficiency

Organism: Rattus norvegicus
Source: Rat Genome Database disease ontology annotations
Evidence codes: ISO sequence orthology

A complement deficiency that is characterized by recurrent bacterial infections, has material basis in mutation in the C9 gene.

Genes annotated directly (1):
- C9 (complement C9): ISO from CTD; ISO from OMIM; ISO from ClinVar PMID:11359403

Identifier: DOID:0060303
Synonyms: C9D; C9 deficiency
Parent terms: is a complement deficiency
